DEAF1 (DEAF1 transcription factor)
Homo sapiens, ChEA3 tissue library, urinary

Content: genes co-expressed with the factor in samples of this tissue

Co-expressed genes (300):
ZNF768, MLST8, NPAS1, RAC3, RNF40, CRYGD, TRAP1, DNAAF3, MRPL37, CDC25A, NKX2-5, NME4, PDXP, TMEM161A, FARSA, DIRAS1, KATNB1, CDT1, RP11-251G23.2, NT5C3B, RPS2, NEUROG2, EEF2, HIRIP3, MCM2,
PHGDH, CILP2, SSRP1, RFC2, ARHGDIG, RPA2, UBL7, ZNF689, GBX1, EEF1G, NAA10, PITX3, KLHDC3, RNASEH2A, TAB1, POLD2, HDHD5, GATA4, PRR14, TIMM17B, HAPLN2, PMPCA, HOXD13, POLA2, MRPL12,
RUVBL2, BRSK2, SNRPA, GTF3C5, LBX1, RPL36A, CDC45, SNAP47, DHX30, UBE2M, UBE2S, THOP1, YDJC, RPL36, PUSL1, MRPS34, SNCB, TEX36, ELP5, MCM7, SPINK2, NKX3-2, RACK1, HEY1, MIF,
MEN1, CHAF1A, EN2, VAX2, SGTA, PRMT5, DDX49, APRT, CKB, RPS4X, DHFR, MKS1, POU4F1, TIMM44, DLX4, POLR3H, YARS1, MYBL2, RPS3, LSM4, SLAIN1, LHX8, CDX2, NOC4L, MPP2,
DPYSL5, CD2BP2, MRM3, IMPDH2, RPS2P55, ENTREP3, RNF187, RPL29, PPP5C, REEP2, PES1, PARP1, USP39, MTHFD1, MDH2, SMOC1, CIMAP1D, DCTPP1, TCOF1, AGBL5, PKN3, NHP2, LAS1L, GRK6, ARMC6,
C1QBP, RAD54L, PEF1, CCT7, FEN1, SNRPB, DLX2, CSNK1E, UBE2O, EIF3I, RPS2P5, EIF3G, FBL, PPP4C, PAGR1, ERAL1, ZMYND19, AHRR, WDR5, TUFM, BARHL2, ATF4, ARRB2, RPS10, GINS2,
RFC5, SENP3, RPL8, CFAP119, CLPP, SMARCB1, BAP1, TARS2, MCM6, TUBGCP2, MAZ, NABP2, RPRML, RPL18, RPL27, POLD1, LAGE3, GNAZ, ART5, INTS14, REXO4, PRCC, RPS17, CERS1, NME1,
AAAS, RADIL, C19orf81, EMD, LHX2, HDDC3, UBA1, MAD2L2, ESS2, URAD, POLE3, MED24, INO80E, MAP2K2, MRPL10, COPS3, NRGN, PPAN, GEMIN4, ENTR1, CCT3, POP7, CDK16, HAND1, GLO1,
CDC34, TEDC2, RPS15, FZD9, MPI, MCM3, DNAAF5, NT5DC2, NKX2-8, CBX2, DVL2, EIF4EBP1, NCAPD3, RRM1, RASGEF1C, CDC7, UNG, SYT3, KHSRP, DRG1, DIPK1B, DBNDD1, MCRS1, HELT, THAP7,
HPRT1, NDUFB10, ATAD3A, PRPF19, STOML2, SAE1, GIPC3, HIRA, RNF220, PELP1, BIRC5, RCC1, MAPK3, IPO4, KATNA1, WASF1, ZWINT, EIF3D, FKBPL, JMJD4, PYCR1, PTDSS2, POLDIP3, ERI3, RANBP1,
AAMP, NUP188, SAAL1, B4GALT2, CCDC140, C9orf40, NDUFB11, AGK, CARM1, XRCC6, COQ8A, TMEM52, TOR2A, AURKB, KIF22, RBM10, VGLL2, WNT10B, MRPL38, POMGNT2, TMEM106C, LOC102724560, PCMT1, DLX1, RDM1,
B4GAT1, ELK1, ZNF581, NAT10, CTB-50L17.10, SNRNP40, TIGD3, RP11-1134I14.4, PRMT1, ADISSP, RPL9, RPL35, CDK4, SETD1A, CCDC22, PDCD2, TELO2, TMUB1, HAX1, PSMG3, FTLP12, CCDC124, MARS1, PPIH, RPUSD1
